Phenotype: increased histone H2A phosphorylation at highly transcribed RNA polymerase II genes during vegetative growth
Species: Schizosaccharomyces pombe
Database: PomBase single-locus phenotype annotations
Description: A cellular process phenotype observed in the vegetative growth phase of the life cycle in which histone H2A phosphorylation occurs to a greater extent than normal in regions where RNA polymerase II actively transcribes genes. All histone H2A phosphorylation may be affected, or phosphorylation of specific sites on histone H2A may be increased.
Identifier: FYPO:0005770
Parent terms: is a increased histone H2A phosphorylation during vegetative growth

Genes whose perturbation gives this phenotype (1):
- pfh1 (DNA repair and recombination protein): pfh1+ (wild_type, Knockdown, Chromatin immunoprecipitation experiment) PMID:27611590
